detection of stimulus (GO:0051606)
Mus musculus, miEAA, GO Annotations indirect mature

microRNAs (5):
mmu-miR-15a-5p, mmu-miR-7b-5p, mmu-miR-16-5p, mmu-miR-126a-5p, mmu-miR-181a-5p
